DGIdb Drug Targets 2026
Organism: Homo sapiens
Source: Harmonizome
Sets of proteins targeted by drugs by data aggregation

## FLUCYTOSINE
An organofluorine compound that has formula C4H4FN3O. (Chemical Entities of Biological Interest Ontology, CHEBI_5100)
Genes: DPYD, AR

## BUTANAL
A member of the class of butanals that consists of propane bearing a formyl substituent at the 1-position. The parent of the class of butanals. (Chemical Entities of Biological Interest Ontology, CHEBI_15743)
Genes: ALDH1A1

## I-ABA
Genes: ADORA3

## FLUMATINIB
Genes: KIT, ABL1

## VINCA ALKALOID COMPOUND
Genes: ABCB1

## TAMNORZATINIB
Genes: MERTK, AXL, FLT3

## MK-2201
Genes: AKT2, AKT3, AKT1

## MRS1067
Genes: ADORA3

## BENZOTHIAZYL DISULFIDE
Genes: HPGD, ALDH1A1, HSD17B10, NFE2L2

## EMBIBATINIB
Genes: ABL1

## ICATIBANT ACETATE
Genes: BDKRB2

## DIPHENYLUREA
Genes: CDK9, CLK4, AHR

## NORETHYNODREL
Genes: PGR, AR

## DICHLON
Genes: AHR, NFE2L2, AR

## MONNA
Genes: ANO1

## SENICAPOC
Genes: KCNN4

## PICTILISIB BISMESYLATE
Genes: BRAF

## BIPERIDEN LACTATE
Genes: CHRM1

## ESTRADIOL ENANTHATE
Genes: AR

## OF-1
Genes: BRPF3, BRPF1

## PITAVASTATIN CALCIUM
Genes: HMGCR, AR

## PLA D
Genes: SF3B3

## CARTEOLOL HYDROCHLORIDE
Genes: ADRB3, ADRB1, ADRB2

## PRELADENANT
Genes: ADORA2A, ADORA2B, ADORA1, ADORA3

## KH7
Genes: ADCY10

## L-748328
Genes: ADRB3

## APELIN-13
Genes: APLNR

## NB-360
Genes: BACE2, BACE1

## CLODRONATE DISODIUM
Genes: CCL4, MYOD1, KMT2A, BGLAP, PLAU

## IRX-4204
Genes: RXRG, RXRB, RXRA

